DNA repair-dependent chromatin remodeling
Drosophila melanogaster, Gene Ontology annotations

A chromatin remodeling process that allows DNA repair enzyme to access genomic DNA and repair DNA lesions.

Identifier: GO:0140861
Synonyms: DNA damage-dependent chromatin remodelling
Parent terms: is a chromatin remodeling; part of DNA damage response
Aspect: biological process
Evidence codes: IBA biological aspect of ancestor; IDA direct assay; IEA electronic annotation; IMP mutant phenotype

Genes annotated directly (17):
- Act87E (Actin 87E): involved in, IDA PMID:15528408
- Bap55 (Brahma associated protein 55kD): involved in, IDA PMID:15528408
- Brd8 (Bromodomain containing 8): involved in, IDA PMID:15528408
- DMAP1 (DNA methyltransferase 1 associated protein 1): involved in, IDA PMID:15528408
- dom (domino): involved in, IDA PMID:15528408
- Gas41 (Gas41): involved in, IDA PMID:15528408
- Hpf1 (Histone PARylation factor 1): involved in, IBA
- Ing3 (Inhibitor of growth family, member 3): involved in, IDA PMID:15528408
- mof (males absent on the first): involved in, IMP PMID:22072291; IEA
- MRG15 (MORF-related gene 15): involved in, IDA PMID:15528408
- MrgBP (MRG/MORF4L binding protein): involved in, IDA PMID:15528408
- Nipped-A (Nipped-A): involved in, IDA PMID:15528408; IBA
- pont (pontin): involved in, IDA PMID:15528408; IEA
- rept (reptin): involved in, IDA PMID:15528408; IEA
- Sirt7 (Sirtuin 7): involved in, IBA; IEA
- Tip60 (Tat interactive protein 60kDa): involved in, IDA PMID:15528408; IEA
- YL-1 (YL-1): involved in, IDA PMID:15528408
